Gene set: membrane attack complex
Species: Homo sapiens
Database: Harmonizome dataset COMPARTMENTS Curated Protein Localization Evidence Scores
Description: A protein complex produced by sequentially activated components of the complement cascade inserted into a target cell membrane and forming a pore leading to cell lysis via ion and water flow. (Gene Ontology, GO_0005579)
Set type: cellular component
Association: protein-cellular component associations by integrating evidence from manual literature curation
Measurement: association by literature curation

Genes (7):
C8A, C7, C8B, C8G, C9, C6, C5
